Organism: Rattus norvegicus
Source: Rat Genome Database, Mammalian Phenotype annotations

Genes whose perturbation gives this phenotype (1):
- Pparg (peroxisome proliferator-activated receptor gamma): PMID:27381370

Phenotype: abnormal fat cell differentiation
abnormal or arrest of differentiation of fat-storing cells found mostly in the abdominal cavity and subcutaneous tissue of mammals
Identifier: MP:0011168
Synonyms: abnormal adipocyte differentiation; abnormal lipocyte differentiation
Parent terms: is a abnormal cell differentiation; is a abnormal fat cell morphology
